Organism: Mus musculus
Source: miEAA, miRBase Seed family mature

microRNAs (1):
- mmu-miR-5121

microRNA set: GCUUGUG
